positive regulation of calcium ion-dependent exocytosis (GO:0045956)
Rattus norvegicus, miEAA, GO Annotations indirect mature

microRNAs (6):
rno-miR-497-5p, rno-miR-29c-3p, rno-miR-29b-3p, rno-miR-24-3p, rno-miR-29a-3p, rno-miR-298-5p
